Kinase: MAP2K4 (mitogen-activated protein kinase kinase 4)
Species: Homo sapiens
Database: KEA3, PhosphoSitePlus 2021 library
Content: substrates from PhosphoSitePlus

Substrates (6):
MAP2K4, MAPK10, MAPK14, MAPK8, MAPK9, RXRA
